haltere posterior compartment
Drosophila melanogaster, FlyBase phenotype annotations (phenotypic class, or the anatomical structure affected)

Parts of the adult haltere which develop from the posterior compartment of the haltere disc.

Identifier: FBbt:00111567
Parent terms: is a compartment; part of haltere

Genes whose perturbation gives this phenotype (1):
- Ubx (Ultrabithorax): Ubx<bxd-Plac31B> PMID:7828822
